Gene list: Carcinoma of anal margin
Species: Homo sapiens
Database: Enrichr library DisGeNET
Set type: genes associated with a disease
Resource: https://www.disgenet.org

Genes (11):
- AKT1 (AKT serine/threonine kinase 1)
- APC (APC regulator of Wnt signaling pathway)
- CDKN2A (cyclin dependent kinase inhibitor 2A)
- DCC (DCC netrin 1 receptor)
- MACROH2A2 (macroH2A.2 histone)
- MDM2 (MDM2 proto-oncogene)
- MIR15B (microRNA 15b)
- RIMS2 (regulating synaptic membrane exocytosis 2)
- SMAD4 (SMAD family member 4)
- TP53 (tumor protein p53)
- TSC1 (TSC complex subunit 1)
